# neurodevelopmental disorder with seizures and gingival overgrowth

Organism: Rattus norvegicus
Source: Rat Genome Database disease ontology annotations
Evidence codes: ISO sequence orthology

A syndrome characterized by a variable phenotype primarily including seizures, gingival overgrowth, a prominent mandible or cherubism, and mental deterioration that has material basis in homozygous or compound heterozygous mutation in the TBC1D2B gene on chromosome 15q24. Other more variable features include coarse facial features, optic atrophy, sensorineural hearing loss, ataxia, hypotonia, delayed development or developmental regression, cerebellar or cerebral atrophy, and enlarged brain ventricles.

Genes annotated directly (1):
- Tbc1d2b (TBC1 domain family, member 2B): ISO from OMIM; ISO from ClinVar PMID:25741868

Identifier: DOID:0070651
Synonyms: NEDSGO
Parent terms: is a autosomal recessive disease; is a epilepsy; is a syndrome; is a gingival overgrowth; is a Neurodevelopmental Disorders
